Disease: renal carcinoma
Species: Danio rerio
Database: Alliance of Genome Resources disease annotations
Description: A kidney cancer that derives from the lining of the proximal convoluted tubule (the very small tubes in the kidney that filter the blood and remove waste products).
Identifier: DOID:4451
Synonyms: carcinoma of kidney; kidney carcinoma
Parent terms: is a kidney cancer; is a carcinoma
Child terms with annotated genes: renal cell carcinoma (288)
Evidence codes: IEA electronic annotation

Associated genes (8):
- cdk9 (cyclin dependent kinase 9): implicated via orthology, IEA based on SGV1 (Sce)
- fosl1a (FOS like 1, AP-1 transcription factor subunit a): marker via orthology, IEA based on Fosl1 (Rno)
- fosl2 (FOS like 2, AP-1 transcription factor subunit): marker via orthology, IEA based on Fosl2 (Rno)
- jun (Jun proto-oncogene, AP-1 transcription factor subunit): marker via orthology, IEA based on Jun (Rno)
- junba (JunB proto-oncogene, AP-1 transcription factor subunit a): marker via orthology, IEA based on Junb (Rno)
- junbb (JunB proto-oncogene, AP-1 transcription factor subunit b): marker via orthology, IEA based on Junb (Rno)
- letmd1 (LETM1 domain containing 1): marker via orthology, IEA based on LETMD1 (Hsa)
- mcph1 (microcephalin 1): marker via orthology, IEA based on MCPH1 (Hsa)

Further genes annotated to more specific terms (287):
abcb4, abcg2a, abcg2d, ackr3a, ackr3b, adgrb1a, adgrb1b, agtr1a, agtr1b, agtr2, akt1, akt3a, akt3b, alox12, amacr, angpt1, anxa1a, anxa1b, anxa1c, anxa1d, anxa2a, anxa2b, apc, apcs, arnt,
atp5pb, atp5po, aurka, bada, badb, baxa, baxb, bcl2a, bcl2b, bcl2l1, bik, birc2, birc5a, birc5b, bmp4, bmp6, bmp7a, bmp7b, bsg, btg2, c4b, ca9, cad, casp3a, casp3b,
cav1, ccnb1, ccnd1, ccnd3, ccne1, cd28, cd44a, cd44b, cdc14b, cdh1, cdk2, cdk4, cdkn1ba, cdkn1bb, cdkn2, comta, comtb, crp3, crp4, crp5, crp6, crp7, csf1ra, csf1rb, ctnna1,
ctnnb1, ctnnb2, cxcl12a, cxcl12b, cxcl8b.3, cxcr4a, cxcr4b, cyp1a, ddr1, dll4, egfra, egfrb, egln1a, egln1b, egln2, egln3, eng, ep300a, ep300b, epas1a, epas1b, erbb2, erbb4a, erbb4b, f2,
fas, fgf2, fgfr1a, fgfr1b, fhit, flcn, flt1, fn1a, fn1b, frs2a, frs2b, fto, gata1a, gata1b, gata2a, gata2b, ghrh, gsr, gstm.1, gstm.2, gstp1.1, gstp1.2, gstt1a, gstt1b, havcr1,
havcr2, hif1aa, hif1ab, hnf1a, hnf1ba, hnf1bb, hoxb13a, igf1ra, igf1rb, igfbp3, igfbp7, il1fma, il4r.1, im:7151449, insra, insrb, iscua, iscub, jupa, jupb, kank1a, kank1b, kat8, kcnh1a, kcnh1b,
kdm4c, kdm6a, kdm6al, kdm6ba, kdm6bb, kita, kitb, kras, lepa, lepb, lnpep, manf, map2k1, map3k8, mapk1, met, mgp, mhc2d8.45b1, mhc2dab, mhc2dbb, mhc2dcb, mhc2dgb, mlh1, mmp2, mmp30,
mmp9, msh2, mthfr, mtor, myca, mycb, nf2a, nme2b.1, nr3c1, nrp1a, nrp1b, ogg1, pak1, pak4, pak6b, pbrm1, pbrm1l, pcna, pdgfba, pdgfbb, pdgfra, pdgfrb, pfas, pgfa, pgfb,
pik3r1, plaua, plaub, pld2, pmepa1, ppat, prcc, psmb9a, psmb9b, ptena, ptenb, ptgs1, ptgs2a, ptgs2b, rassf1, rb1, rela, rnasel2, rnasel3, rnf139, setd2, sfrp1a, sfrp1b, si:ch73-383l1.1, si:dkey-30c15.12,
skp2, slc49a4, smad2, smad4a, smad4b, smarcb1a, smarcb1b, smarcc1a, smarcc1b, sparc, srsf1a, srsf1b, srsf2a, srsf2b, srsf4, srsf5a, srsf5b, srsf6a, srsf6b, srsf7a, srsf7b, st14a, st14b, stat3, tert,
tfe3a, tfe3b, tfr1a, tfr1b, tgfb1a, tgfb1b, thraa, thrab, thrb, timp2a, timp2b, timp4.1, timp4.2, timp4.3, tlr9, tnfa, tnfb, tnfrsf1a, tnfrsf1b, tnfrsfa, tp53, tp73, tsc2, txnipa, tymp,
vegfaa, vegfab, vegfc, vhl, vhll, vwf, wif1, wnt11, wnt11f2, xiap, xrcc1, zgc:64002
